Structure: principal nucleus
Species: Mus musculus
Database: Alliance of Genome Resources curated wild-type expression
Identifier: EMAPA:37726
Parent terms: part of bed nucleus of stria terminalis posterior part
Aspect: anatomical structure

Genes expressed here (16):
- Ar (androgen receptor): (TS28, RT-PCR) PMID:25398007
- Cd24a (CD24a antigen): (TS28, RNA in situ) PMID:35065713
- Crim1 (cysteine rich transmembrane BMP regulator 1): (TS28, RNA in situ) PMID:35065713
- Cyp19a1 (cytochrome P450, family 19, subfamily a, polypeptide 1): (TS28, RT-PCR) PMID:25398007
- Esr1 (estrogen receptor 1 (alpha)): (TS28, RT-PCR) PMID:25398007; (TS28, RNA in situ) PMID:35065713
- Esr2 (estrogen receptor 2 (beta)): (TS28, RT-PCR) PMID:25398007
- Lamp5 (lysosomal-associated membrane protein family, member 5): (TS28, RNA in situ) PMID:35065713
- Nrip1 (nuclear receptor interacting protein 1): (TS28, RNA in situ) PMID:35065713
- Pappa (pregnancy-associated plasma protein A): (TS28, RNA in situ) PMID:35065713
- Pgr15l (G protein-coupled receptor 15-like): (TS28, RNA in situ) PMID:35065713
- Ptchd1 (patched domain containing 1): (TS28, RNA in situ) PMID:35065713
- Rfx3 (regulatory factor X, 3 (influences HLA class II expression)): (TS28, RNA in situ) PMID:35065713
- Sox5 (SRY (sex determining region Y)-box 5): (TS28, RNA in situ) PMID:35065713
- Tac1 (tachykinin 1): (TS28, RNA in situ) PMID:35065713
- Tcf4 (transcription factor 4): (TS28, RNA in situ) PMID:35065713
- Ube3a (ubiquitin protein ligase E3A): (TS28, RNA in situ) PMID:35065713
